Relations of Homo sapiens B4GALT1-AS1 in curated interaction databases, through Pathway Commons

B4GALT1-AS1 interacts with TRIM25 (BioGRID) [PMID 29117863].